Organism: Mus musculus
Source: miEAA, miRBase Seed family mature

microRNAs (1):
mmu-miR-6902-5p

microRNA set: UCCUCAC
